microRNA set: ARHGAP17
Species: Homo sapiens
Database: miEAA, NPInter mature

microRNAs (33):
- hsa-miR-101-3p
- hsa-miR-1297
- hsa-miR-132-3p
- hsa-miR-144-3p
- hsa-miR-145-3p
- hsa-miR-186-3p
- hsa-miR-205-3p
- hsa-miR-212-3p
- hsa-miR-222-3p
- hsa-miR-25-3p
- hsa-miR-26a-2-3p
- hsa-miR-26b-3p
- hsa-miR-301a-3p
- hsa-miR-301b-3p
- hsa-miR-3126-3p
- hsa-miR-3133
- hsa-miR-324-3p
- hsa-miR-335-3p
- hsa-miR-33a-3p
- hsa-miR-33b-3p
- hsa-miR-4275
- hsa-miR-4289
- hsa-miR-4304
- hsa-miR-452-3p
- hsa-miR-454-3p
- hsa-miR-493-3p
- hsa-miR-542-3p
- hsa-miR-548b-3p
- hsa-miR-562
- hsa-miR-589-3p
- hsa-miR-626
- hsa-miR-653-5p
- hsa-miR-770-5p
